Relations of Homo sapiens LINC00470 in curated interaction databases, through Pathway Commons

LINC00470 interacts with ATF1 (BioGRID) [PMID 29866190]; FUS (BioGRID) [PMID 29866190].